# Arterial Hypertension

Organism: Homo sapiens
Source: Enrichr library Elsevier Pathway Collection
Set type: genes taking part in a curated pathway
Resource: http://www.transgene.ru/disease-pathways/

Genes (44):
- PIK3R1 (phosphoinositide-3-kinase regulatory subunit 1)
- IL6 (interleukin 6)
- HRAS (HRas proto-oncogene, GTPase)
- MAP2K2 (mitogen-activated protein kinase kinase 2)
- ITPR1 (inositol 1,4,5-trisphosphate receptor type 1)
- PLCB1 (phospholipase C beta 1)
- MAPK1 (mitogen-activated protein kinase 1)
- NOS3 (nitric oxide synthase 3)
- PDPK1 (3-phosphoinositide dependent protein kinase 1)
- GNAQ (G protein subunit alpha q)
- NCOA3 (nuclear receptor coactivator 3)
- CCL2 (C-C motif chemokine ligand 2)
- EGFR (epidermal growth factor receptor)
- CAV3 (caveolin 3)
- PROCR (protein C receptor)
- MAPK3 (mitogen-activated protein kinase 3)
- CREBBP (CREB binding lysine acetyltransferase)
- FOS (Fos proto-oncogene, AP-1 transcription factor subunit)
- CAV1 (caveolin 1)
- SRC (SRC proto-oncogene, non-receptor tyrosine kinase)
- CXCL8 (C-X-C motif chemokine ligand 8)
- SHC1 (SHC adaptor protein 1)
- BRAF (B-Raf proto-oncogene, serine/threonine kinase)
- MAP2K1 (mitogen-activated protein kinase kinase 1)
- GRB2 (growth factor receptor bound protein 2)
- CCND1 (cyclin D1)
- ESR1 (estrogen receptor 1)
- THBD (thrombomodulin)
- KRAS (KRas proto-oncogene, GTPase)
- SP1 (Sp1 transcription factor)
- SOS1 (SOS Ras/Rac guanine nucleotide exchange factor 1)
- PROS1 (protein S)
- NCOA2 (nuclear receptor coactivator 2)
- PTGS1 (prostaglandin-endoperoxide synthase 1)
- PIK3CA (phosphatidylinositol-4,5-bisphosphate 3-kinase catalytic subunit alpha)
- EP300 (EP300 lysine acetyltransferase)
- PTGIS (prostaglandin I2 synthase)
- JUN (Jun proto-oncogene, AP-1 transcription factor subunit)
- AKT1 (AKT serine/threonine kinase 1)
- NCOA1 (nuclear receptor coactivator 1)
- GPER1 (G protein-coupled estrogen receptor 1)
- VEGFA (vascular endothelial growth factor A)
- PTGS2 (prostaglandin-endoperoxide synthase 2)
- CREB1 (cAMP responsive element binding protein 1)
